Organism: Macaca mulatta
Source: Gene Ontology annotations
Aspect: molecular function
Evidence codes: IBA biological aspect of ancestor; IEA electronic annotation

Genes annotated directly (1):
- ACP6: enables, IBA; IEA

Genes annotated directly: enables, IEA (4):
- ACP3
- EPHX2 (epoxide hydrolase 2)
- PLPP1 (phospholipid phosphatase 1)
- PLPP6 (phospholipid phosphatase 6)

GO term: lysophosphatidic acid phosphatase activity
Catalysis of the reaction: lysophosphatidic acid + H2O = phosphate + monoacylglycerol.
Identifier: GO:0052642
Synonyms: 1-acyl-sn-glycerol 3-phosphatase activity; 2-lysophosphatidate phosphatase activity; LPA phosphatase activity; lysophosphatidate phosphatase activity
Parent terms: is a phosphatase activity
